Organism: Homo sapiens
Source: Enrichr library Rummagene transcription factors
Set type: gene sets mined from supplementary tables of open-access papers
Resource: https://rummagene.com/

Genes (1314):
AACS, AARD, ABCA5, ABCA8, ABCB5, ABCC1, ABCC3, ABCC6, ABHD2, ABI3BP, ACADVL, ACO1, ACOX2, ACTC1, ACVR2A, ADAM12, ADAM17, ADAMDEC1, ADAMTS12, ADAMTS14, ADAMTS15, ADAMTS16, ADAMTS4, ADAMTS9, ADCY1,
ADGRE1, ADGRE2, ADGRE5, ADGRF5, ADGRG6, ADH1A, ADH1B, ADH1C, ADHFE1, ADORA3, AFAP1L1, AGAP1, AGPAT4, AGTR1, AIF1, AIM2, AJUBA, AK3, AKAP13, AKAP6, ALCAM, ALDH1A1, ALDH2, ALDH4A1, ALDH9A1,
ALDOC, ALG11, ALMS1, ALOX5, ALOX5AP, AMIGO1, AMPH, ANAPC16, ANGPTL2, ANK2, ANKRD9, ANO10, ANXA2R, AOAH, AOX1, APBB2, APLN, APLNR, APMAP, APOBEC3B, APOBEC3D, APOBEC3F, APOBEC3G, APOBEC3H, APOL1,
APOL2, APOL3, APOL4, AR, ARGLU1, ARHGAP24, ARHGAP28, ARHGAP4, ARHGAP42, ARHGAP9, ARHGDIB, ARHGEF4, ARL4C, ARRB2, ARRDC1, ARRDC4, ASNS, ASPN, ASS1, ATP1A2, ATP1B1, ATP2B4, ATP6V0A2, ATP6V0D2, ATP9A,
ATRNL1, AZIN2, B3GNT2, B3GNT7, B4GALNT4, BAALC, BABAM2, BACE2, BAHD1, BASP1, BATF2, BCAM, BCL2A1, BCL6B, BCOR, BHLHE40, BHLHE41, BHMT2, BIN2, BMP2, BMPR1B, BOC, BOK, BTK, C1QA,
C1QB, C1QC, C1QL1, C1QTNF6, C2, C3AR1, C5AR1, CAAP1, CAB39L, CACNA1E, CADM2, CADPS2, CALCOCO1, CAMK2N2, CAND2, CAPG, CARD11, CARD6, CAT, CATSPERT, CATSPERZ, CBLB, CBX7, CC2D1A, CCDC158,
CCDC34, CCDC8, CCDC9B, CCL18, CCL2, CCL26, CCL3, CCL3L1, CCL3L3, CCL4, CCL4L1, CCL4L2, CCL5, CCL8, CCN4, CCN5, CCNDBP1, CCNG1, CCR1, CCR5, CCR8, CCRL2, CD14, CD163, CD180,
CD2, CD209, CD22, CD276, CD28, CD300A, CD300C, CD300E, CD33, CD37, CD3E, CD3G, CD4, CD53, CD68, CD72, CD74, CD84, CD86, CD8A, CD93, CDC7, CDH23, CDIP1, CDK10,
CDKL2, CDKL5, CDKN1A, CDKN1B, CEACAM21, CES1, CES1P1, CETN3, CFAP251, CFD, CFH, CH25H, CHCHD3, CHDH, CHRNA1, CHST11, CHSY1, CHSY3, CIBAR1, CLCN4, CLDN14, CLEC12A, CLEC1A, CLEC1B, CLEC4E,
CLEC5A, CLGN, CLIC3, CLIP4, CLK1, CMKLR1, CMPK2, CNGA3, CNIH3, CNOT12, CNTN3, CNTN4, COL10A1, COL14A1, COL24A1, COL3A1, COL4A5, COL6A1, COL6A6, COMMD6, COMT, COPS8, CORO1A, CPA3, CPA4,
CPB1, CPEB1, CPN2, CPXM1, CPXM2, CR1, CR1L, CRACD, CREB5, CREG2, CREM, CRIM1, CRIP1, CRLF1, CRTAM, CRYAB, CRYBB1, CRYM, CSF1R, CSF3R, CSNK1A1, CTDSPL, CTHRC1, CTSK, CTSS,
CTSW, CTTNBP2, CUBN, CXCL1, CXCL10, CXCL2, CXCL3, CXCL5, CXCL6, CXCL9, CXCR3, CXCR4, CYB5A, CYBB, CYP1B1, CYRIA, CYTH4, D2HGDH, DAB1, DAPK2, DCDC2, DCHS1, DCLK1, DCLRE1B, DCSTAMP,
DDIT4, DDR1, DDX11, DDX11L8, DDX12P, DEPDC7, DGKI, DHRS3, DIO2, DISC1, DISP1, DLL4, DLX1, DNAAF11, DNAJC12, DNM1, DNM3, DNMBP, DNMT3B, DOCK4, DOCK8, DOK2, DOK3, DOK4, DPEP2,
DPT, DPYSL3, DRAXIN, DRD1, DSG2, DTNA, DUSP10, DYRK1B, DYRK3, DYSF, EBI3, ECI1, EDA2R, EDN1, EDNRA, EEF1A1, EEF1A1P5, EEF2, EFEMP1, EFHD1, EGF, EIF3L, EIF4A2, ELFN1, ELL2,
EML1, EML2, EMP1, ENPEP, ENTPD7, ENTREP2, EOMES, EPHA2, EPHA3, EPHA4, EPHB2, EPHX1, EPS8L2, EPSTI1, EPYC, ERBB2, ERG, ERICH5, ERMN, ERMP1, ETFA, ETV1, ETV6, EVI2A, EVI2B,
EXTL1, EYA4, F13A1, F2RL3, FABP3, FAIM2, FAM149A, FAM161A, FAM180A, FAM20A, FAM216B, FAM219B, FAM241B, FAM78A, FAM91A1, FAN1, FAP, FBXL3, FBXO41, FBXO44, FCER1G, FCGR1A, FCGR1BP, FCGR2A, FCGR2B,
FCGR2C, FCGR3A, FCGR3B, FCHSD1, FCRLA, FDXR, FER1L6, FERMT3, FGD2, FGD4, FGF7, FGF9, FHAD1, FIBIN, FLI1, FLT4, FMNL1, FMNL2, FMNL3, FNDC1, FNIP2, FOLR2, FOLR3, FOSL2, FOXP1,
FOXP2, FOXRED2, FOXS1, FPR1, FPR2, FPR3, FRMD5, FRMD7, FST, FXYD1, FYCO1, FZD1, G6PD, GAB3, GABRB2, GABRE, GAL3ST4, GAMT, GAS7, GASK1B, GATA6, GATD1, GATD3, GBP1, GBP2,
GBP3, GBP4, GBP5, GBP7, GCLM, GCNT4, GDNF, GEM, GFI1, GFPT2, GFRA1, GFRA2, GHITM, GIPC1, GJA4, GLA, GLI2, GLI3, GMFG, GNA13, GNAI1, GNG2, GNL2, GOLM1, GPAT2,
GPNMB, GPR141, GPR153, GPR183, GPR3, GPR34, GPR39, GPR4, GPR65, GPR84, GPRC5B, GPRIN3, GPT2, GRIA1, GRTP1, GSC, GSE1, GSTM1, GSTM5, GTF2H2, GTF2H2C, GTF2H2C_2, GTSF1, GUCY1A1, GUCY1A2,
GUCY1B1, GXYLT2, GZMA, GZMB, GZMH, H2AJ, H2BC5, H4C1, H4C11, H4C12, H4C13, H4C14, H4C15, H4C16, H4C2, H4C3, H4C4, H4C5, H4C6, H4C8, H4C9, HAS2, HAVCR2, HCK, HCLS1,
HCST, HDHD2, HEBP2, HECW2, HEYL, HGF, HIF1AN, HINT3, HIVEP1, HIVEP2, HK3, HLA-DMA, HLA-DMB, HLA-DOA, HLA-DQA1, HLA-DQA2, HLA-DQB1, HLA-DQB2, HLA-DRA, HLA-DRB1, HLA-DRB3, HLA-DRB4, HLA-DRB5, HMCN1, HMGA1,
HNRNPA1, HNRNPA1L2, HNRNPA1L3, HORMAD1, HOXA3, HOXA4, HOXB2, HOXB3, HOXB4, HOXB5, HOXB6, HOXB7, HOXB9, HOXD4, HOXD8, HPCAL1, HPSE2, HR, HRH1, HRK, HS3ST2, HS6ST1, HSD3B7, HSPA12B, HSPA2,
HSPB1, HSPB6, HSPB7, HTR2A, HTRA1, HTRA3, IBSP, ICE2, ID1, ID4, IDO1, IDS, IFI30, IFI44, IFI44L, IFNAR2, IGDCC3, IGDCC4, IGF1R, IGFLR1, IGSF10, IGSF21, IGSF6, IHO1, IKZF1,
IKZF3, IL10, IL10RA, IL11RA, IL12RB1, IL15RA, IL16, IL1B, IL21R, IL2RA, IL2RG, IL4I1, INKA2, INMT, IQSEC1, IRAG1, IRF1, IRF8, IRS2, ISLR2, ITGA3, ITGA7, ITGA9, ITGAL, ITGAM,
ITGAV, ITGAX, ITGB2, ITIH5, ITPR1, IVD, JAKMIP2, JCAD, KANK1, KBTBD7, KCND3, KCNE3, KCNH5, KCNJ5, KCNMB4, KCNN3, KCNQ1, KCNQ3, KCNS1, KCTD12, KDR, KERA, KIF21B, KIF5C, KIFAP3,
KLF10, KLHDC9, KLHL29, KLHL4, KLHL6, KLHL9, KLK4, KLRD1, KLRG1, KMO, KNDC1, KRT18, KRT19, KRT33A, KRT7, KRT8, KRT81, L1CAM, L3MBTL1, LAIR1, LAIR2, LAMA1, LAP3, LAPTM5, LAT2,
LCP1, LCP2, LDB1, LDLRAD4, LDOC1, LEP, LGALS3BP, LGALS9, LGALS9B, LGALS9C, LGI2, LHFPL2, LILRA1, LILRA2, LILRA3, LILRA4, LILRA5, LILRA6, LILRB1, LILRB2, LILRB5, LIMCH1, LIMS1, LIPE, LMNTD2,
LMOD1, LPIN3, LPXN, LRP5, LRRC15, LRRC25, LRRC32, LRRC58, LRRC63, LRRFIP1, LTA4H, LY86, LYN, LYNX1, LYNX1-SLURP2, LYPD6B, LYVE1, LYZ, MACROD2, MAFB, MAGI1, MAP3K2, MAPKBP1, MAPRE2, MAPRE3,
MAPT, MARK4, MAS1, MCEMP1, MCM2, MDGA1, ME1, MECOM, MED4, MEF2C, MEFV, MEI1, MEST, METRNL, METTL24, MFAP2, MGMT, MGST1, MIB2, MICAL2, MICU2, MICU3, MIGA2, MILR1, MINAR1,
MINK1, MLF1, MLLT11, MLLT3, MLPH, MMP11, MMP13, MMP2, MMP8, MMP9, MNDA, MNS1, MOSPD1, MPEG1, MPP1, MPPED2, MPST, MRC1, MRO, MS4A14, MS4A4A, MS4A4E, MS4A6A, MS4A6E, MS4A7,
MSC, MSR1, MSX1, MTAP, MTCL3, MTHFR, MTRF1L, MUC1, MX1, MX2, MYH1, MYH8, MYO1D, MYO1F, MYO1G, MYO7A, MYOCD, NAA16, NADK2, NASP, NATD1, NAXD, NCAM1, NCF2, NCF4,
NCKAP1L, NDFIP2, NDN, NECAB1, NEDD4L, NEFL, NEU1, NFAM1, NHSL2, NIBAN1, NINJ2, NIPAL2, NIPAL3, NKAPL, NKG7, NKX3-2, NLGN1, NLRP3, NME5, NMI, NMUR2, NOP53, NOS2, NOX4, NPC1,
NPR3, NR1D1, NR2F6, NRBF2, NRG1, NRIP3, NRM, NRN1, NRP2, NRROS, NTRK1, NUAK2, NXT1, NYNRIN, OAS2, OAS3, OASL, ODF2L, OGA, OGT, OIT3, OLFML2A, OLFML2B, OMA1, OPLAH,
OPN4, OR4F15, OR51E1, OSM, P2RY10, P3H2, PAG1, PAK1IP1, PALM, PAMR1, PAN3, PAPLN, PARP12, PARP14, PARVG, PAWR, PAX6, PCDH12, PCDH17, PCDHB10, PCDHB13, PCDHB16, PCDHB8, PCDHB9, PCDHGB4,
PCK2, PDE4D, PDE5A, PDE7B, PDE8B, PDGFRL, PDHB, PDLIM1, PDLIM2, PDP2, PDPN, PEG3, PFDN5, PGD, PGM2L1, PGRMC1, PGRMC2, PHACTR1, PHACTR3, PHC1, PHF20L1, PHGDH, PIEZO2, PIK3AP1, PIK3CG,
PIK3R5, PILRB, PIP4P2, PIR, PITPNM3, PITX2, PLAU, PLAUR, PLCB2, PLCE1, PLD5, PLEK, PLEKHA6, PLEKHH3, PLPP6, PLTP, PLXDC1, PLXDC2, PLXNB1, PLXNC1, PM20D2, PMEPA1, PNMA8B, PNO1, PNPLA2,
PNPLA3, PODXL, POLR1F, POMK, PON2, PORCN, POSTN, PPDPF, PPEF1, PPFIA2, PPFIA4, PPFIBP1, PPP1R3D, PPP1R9A, PPT1, PRAG1, PRELP, PREX1, PRF1, PRKAA2, PRKAG2, PRKAR1B, PRND, PROK2, PROSER2,
PRRX1, PRSS12, PSAT1, PSMB8, PSMB9, PTGER2, PTGER4, PTGS1, PTHLH, PTPDC1, PTPN13, PTPN22, PTPN7, PTPRB, PTPRC, PTPRG, PTPRO, PTPRQ, PYHIN1, RAB23, RAB31, RAB39A, RAB42, RAB4A, RABGAP1,
RAC2, RACK1, RALGPS2, RANBP2, RANBP3L, RANGAP1, RARG, RASGRF1, RASGRF2, RASGRP3, RASGRP4, RASL11A, RASSF4, RASSF7, RCSD1, RDH10, RGN, RGS1, RGS16, RGS17, RGS2, RGS7BP, RHCE, RHD, RHOD,
RHOH, RIC1, RIMS1, RIPK2, RIPOR3, RNASE1, RNASE6, RNF141, RNF144A, RNF157, ROBO1, ROBO2, ROBO4, ROR2, RPF2, RPL13A, RPL22, RPL22L1, RPL23, RPL23A, RPL27A, RPL3, RPL9, RPP25, RPS18,
RPS3, RPS6, RPS6KA6, RPS9, RRAD, RSAD2, RSRP1, RTN4, RTN4RL2, RUBCNL, RUNX2, RUNX3, RXRA, SACK1G, SALL2, SALL4, SAMD12, SAMD4B, SAMD9L, SAMHD1, SAMSN1, SAP130, SASH3, SAT1, SATB2,
SBSPON, SCG2, SCIMP, SCPEP1, SDC2, SDC4, SDCBP, SDS, SELENBP1, SELENOO, SELL, SELPLG, SEMA3E, SEMA4G, SERPINA1, SERPINB7, SERPINF1, SERPINI1, SFRP1, SFRP4, SFTPD, SGCG, SGCZ, SGMS1, SH3GLB2,
SH3PXD2B, SH3TC1, SH3TC2, SHANK2, SHF, SHISA9, SHISAL1, SHROOM3, SIDT2, SIGLEC1, SIGLEC10, SIGLEC11, SIGLEC14, SIGLEC16, SIGLEC24P, SIGLEC5, SIGLEC6, SIGLECL1, SIRPB1, SIRPG, SIT1, SKAP2, SKIDA1, SLA, SLA2,
SLAMF1, SLAMF8, SLC10A4, SLC11A1, SLC12A8, SLC1A1, SLC1A3, SLC25A1, SLC25A23, SLC25A27, SLC25A4, SLC27A5, SLC2A12, SLC2A5, SLC30A7, SLC35G1, SLC38A1, SLC41A2, SLC43A3, SLC48A1, SLC4A10, SLC5A12, SLC6A12, SLC6A17, SLC6A7,
SLC6A9, SLC7A1, SLC7A5, SLC7A7, SLC7A8, SLCO2B1, SLCO5A1, SLFN11, SLFN12, SLFN12L, SLFN13, SMAD9, SMAP2, SMARCA2, SMYD3, SNAI2, SNAPC3, SNCG, SNRNP70, SNRPG, SNRPGP15, SNX10, SNX2, SOD2, SOD3,
SORCS2, SORT1, SOX4, SP110, SPAG9, SPATA6, SPECC1, SPHK1, SPHKAP, SPI1, SPOCK2, SPON1, SPON2, SPP1, SPSB1, SRGN, SSBP2, SSH2, SSH3, ST6GAL2, ST6GALNAC4, ST8SIA1, ST8SIA4, ST8SIA6, STAB1,
STAT4, STK17B, STON2, STRIP2, STX6, SUCLA2, SUGCT, SULF2, SYNGR1, SYNPO2, SYPL2, SYT15, SYT15B, SYT6, TALDO1, TAP2, TASL, TBATA, TBXAS1, TCF7, TCN2, TDO2, TENM3, TESMIN, TEX11,
TEX15, TFEC, TGFB2, TGFB3, THEM4, THEMIS2, THSD4, TIE1, TINAGL1, TIPARP, TIPE1, TKT, TLR2, TLR6, TLR7, TLR8, TLR9, TMED4, TMEM123, TMEM129, TMEM132B, TMEM158, TMEM163, TMEM176A, TMEM176B,
TMEM209, TMEM233, TMEM236, TMEM245, TMEM25, TMEM35A, TMEM38B, TMEM51, TMEM64, TMEM65, TMEM71, TMEM80, TMEM92, TMSB4X, TNFAIP6, TNFRSF1B, TNFRSF9, TNFSF13B, TNFSF8, TNFSF9, TNIP3, TPD52L1, TPK1, TPMT, TPP1,
TPST2, TPT1, TPT1P8, TREM1, TREM2, TREML2, TRHDE, TRIB2, TRIM47, TRIM55, TRIM9, TRPA1, TRPM2, TSPAN11, TSPAN31, TSPO, TST, TTC21A, TTC39C, TUBA1C, TUBB2A, TYROBP, UPF3A, UPK1A, UPP1,
USP36, USP53, VAC14, VAV1, VCAM1, VGLL4, VMP1, VSIG4, WAS, WDR35, WDR75, WHRN, WIPF1, WIPI1, WWTR1, XAF1, XCL1, XCL2, XIRP1, ZBTB18, ZC3H12B, ZCCHC14, ZDHHC2, ZFC3H1, ZFHX3,
ZFPM2, ZFYVE21, ZIC1, ZNF106, ZNF219, ZNF267, ZNF438, ZNF474, ZNF524, ZNF667, ZNF683, ZNF880, ZSCAN12, ZSCAN18

Gene set: PMC5687749-pone.0188272.s005.xlsx-Supplementary Table 3-Supplementary Table 3 Differentially Expressed Genes In Common Between AFX Compared To Both Keratinocytes And Fibroblasts FOXO4
Study: PMC5687749
